PMF1
Homo sapiens, miEAA, miRTarBase mature

microRNAs (3):
hsa-miR-215-5p, hsa-miR-26b-5p, hsa-let-7b-5p
